Organism: Macaca mulatta
Source: Gene Ontology annotations
Aspect: biological process
Evidence codes: IEA electronic annotation

Genes annotated directly (1):
- TMEM33 (transmembrane protein 33): involved in, IEA

Further genes annotated to more specific terms (3):
LNPK, RAB3GAP1, RAB3GAP2

GO term: regulation of endoplasmic reticulum tubular network organization
Any process that modulates the frequency, rate or extent of endoplasmic reticulum tubular network organization.
Identifier: GO:1903371
Synonyms: regulation of endoplasmic reticulum tubular network organisation; regulation of ER tubular network organisation; regulation of ER tubular network organization
Parent terms: is a regulation of organelle organization
Regulates: regulates endoplasmic reticulum tubular network organization
Child terms with annotated genes: positive regulation of endoplasmic reticulum tubular network organization (3)
